Organism: Homo sapiens
Source: miEAA, miRTarBase mature

microRNAs (51):
- hsa-miR-1199-3p
- hsa-miR-1224-3p
- hsa-miR-1226-5p
- hsa-miR-1229-3p
- hsa-miR-1273h-3p
- hsa-miR-129-5p
- hsa-miR-1304-5p
- hsa-miR-1343-5p
- hsa-miR-185-3p
- hsa-miR-185-5p
- hsa-miR-188-5p
- hsa-miR-1914-3p
- hsa-miR-2467-3p
- hsa-miR-3150a-3p
- hsa-miR-3166
- hsa-miR-3175
- hsa-miR-3184-5p
- hsa-miR-3622a-3p
- hsa-miR-3622b-3p
- hsa-miR-423-5p
- hsa-miR-4254
- hsa-miR-4306
- hsa-miR-4308
- hsa-miR-4323
- hsa-miR-4644
- hsa-miR-4675
- hsa-miR-4741
- hsa-miR-4758-3p
- hsa-miR-4771
- hsa-miR-491-5p
- hsa-miR-499b-5p
- hsa-miR-5194
- hsa-miR-610
- hsa-miR-634
- hsa-miR-6510-5p
- hsa-miR-6731-5p
- hsa-miR-6734-5p
- hsa-miR-6738-5p
- hsa-miR-6763-5p
- hsa-miR-6805-5p
- hsa-miR-6820-5p
- hsa-miR-6825-5p
- hsa-miR-6834-5p
- hsa-miR-6846-5p
- hsa-miR-6848-5p
- hsa-miR-766-3p
- hsa-miR-8085
- hsa-miR-873-3p
- hsa-miR-935
- hsa-miR-939-5p
- hsa-miR-98-5p

microRNA set: ABCC5
